plasma cell, large intestine
Homo sapiens, Human Reference Atlas ASCT+B tables

Located in: gut associated lymphoid tissue (GALT)/lamina propria
Organ: large intestine
References: PMID:32160523 PMCID:PMC7155934; https://doi.org/10.1016/j.immuni.2020.02.001

Gene markers (1):
SDC1

Protein markers (1):
- SDC1 (syndecan 1)
